Relations of Homo sapiens CASP7 in MSigDB transcription factor motif sets, through Pathway Commons

CASP7 has its expression controlled by IRF1; IRF7; IRF8.